Organism: Homo sapiens
Source: Enrichr library ENCODE TF ChIP-seq 2015
Set type: target genes near binding peaks of a transcription factor in ChIP experiments
Resource: http://genome.ucsc.edu/ENCODE/downloads.html

Genes (1381):
LSM11, ROR1, USP2, TYW3, MAN2A1, CDH12, GRIK4, CDS2, CENPV, ZNF607, APOBEC3C, RPIA, EEF1E1, RPS25, GPCPD1, GAPDH, CATSPERT, ERCC6L2-AS1, FBXO43, ECI1, EPCIP-AS1, BAK1, POLDIP3, FBXO46, CWF19L2,
TMC7, GOSR1, SGK1, FAM162A, TSSK3, COXFA4L2, TRO, RHOC, PARL, MYOF, NLE1, RTN3, LIN54, PDE12, RIN1, HS1BP3, RUFY4, RABGGTA, SOAT1, FBXL7, CDC42SE1, METTL2A, QDPR, ABR, ANKRD45,
LINC02872, PAK1, LOC439990, JADE1, PCDHGA2, GNPAT, ZNF860, CSNK1A1, CABCOCO1, IRAG1-AS1, LOC100128071, TLCD5, RAB14, GGCX, UTP25, TSC2, SCN2A, AHCY, U2SURP, NDUFA7, SIRT4, MIR1281, SRSF3, CAV1, CAVIN2,
NDUFV1, ZNF697, NCEH1, NDUFA12, NUP43, APBA3, FAM241B, ACKR3, PCNA, NAAA, C6orf89, POU2AF3, PCDHB10, TRPC4AP, IFFO1, RRP8, THAP2, SETDB1, PPM1K, SLC38A4, FAM50B, FAM225A, ERMN, KCNS1, LOC388796,
AGMO, EFHD1, TOMM22, PPP1CB, GSTM4, AMN1, CCDC144BP, LINC00254, MRPL23, LOC283050, CHAC2, IKBIP, LIN37, LOC100288181, MAN2C1, TMT1B, TCHP, ESR1, AADAT, FGFBP2, PAK6, WDR70, MIR1322, PLEKHJ1, VPS25,
B4GALNT1, KCNJ11, SCAF8, ADAM10, LOC100130987, ARPC3, ZNF674, DCAF10, SNRPD1, ZNF554, GSTP1, RAB6A, GRIN2C, AGFG1, BTBD18, KRTCAP3, FRG1, TAF15, ZNF180, KIAA1191, NRG2, LOC285626, SOX13, LOC148189, ZNF502,
ARL8B, LXN, SEMA3G, ANKRD18DP, TBPL2, KRABD5, RNF216, EXOSC1, CLU, ZNF707, BATF2, SLC13A2, SLIRP-OT1, PFDN5, LOC100506649, GGT7, SAR1B, RPL11, SCO2, ZNF384, RPL3, LOC339535, MT1DP, BBIP1, FAM66C,
ZNF419, NADK2, MTHFD1L, LOC100505676, CHMP5, OXTR, TMEM242, TAB1, QRFP, STRA6, VSNL1, CUTC, FLJ25363, GTPBP10, FGF7, PCM1, HINT1, PRICKLE2, NTHL1, R3HCC1, PLEKHA8P1, ELL, S100Z, KIF21A, MIR2277,
LOC100125556, TTLL4, FAM229B, HINT3, ZNF548, UBE3D, SNX13, NOAZFP, COQ2, MIR3939, MAMLD1, NSUN6, RINT1, DHRS7, TUBE1, GBA1LP, CCBE1, SELL, NKAPD1, IFI27L2, ATG16L1, COBLL1, ZNF114, TLR6, RPL39L,
RBM45, COG8, WDFY2, TEDC1, BOLA3, SYNE2, MYO18A, COPS4, ASB8, RPL36A, SPAST, HECTD2, RPL22L1, FAM222B, TOMM20L, LOC100129794, USP25, NOP10, LOH12CR2, GGNBP1, OSBPL10, CFAP58, KCTD12, ZNF485, SYCE3,
NECAP2, PRPF40B, CDH11, ITGA4, LOC727710, C1orf54, LPGAT1, MTFP1, TMPRSS12, HTR7, GDPD1, CASK, NEFL, CHMP6, FSAF1, NAT10, KLHL3, KLHDC9, SLC36A1, ALG13, EIF4EBP3, RPS4X, ADPRS, SCRN2, TNFRSF19,
PCDHGA11, B4GALT3, DLC1, ASNS, LIX1, FHIP2A, GDF15, TMEM44, RNF141, CDC50A, BEND3, HOOK2, FAM222A, SNAPIN, RGPD8, PRCP, ALG10, CREM, ITPRIPL2, LRIF1, DCLRE1B, PSMB5, DPY19L1, BAMBI, CCDC149,
ZNF530, ZCCHC9, HS3ST3B1, YWHAH-AS1, ADRA1B, ZDHHC6, IFT38, GEM, CIB2, CCZ1, WFDC10A, MAPT, NBPF10, NOD1, C20orf96, SGSM3, DUSP4, RHOT1, PPP2CB, PIK3IP1, SPP1, RBPJ, KDM3B, NDUFAF4, PDCD11,
F5, BSCL2, FTSJ3, GLUD2, EFCAB13, XTBD1, CREBBP, PRPF6, PCDHB18P, ZBTB45, RAPGEF3, ANKIB1, MRPS33, LOC284801, ZYG11A, CPNE2, CDCA8, ZNF212, HROB, PALM3, RPL36, KCNT1, LOC100131551, SLC66A1LP, SMIM8,
FAM3C, SEMA3C, CGB1, PPP1R9A, SMARCD1, KLHL27, RPL23AP82, NAA20, ACP3, INTS1, NOL9, RNF123, TUBGCP5, MIR100HG, THOC2, TTC33, CSRNP3, RSF1, RPL26, GNAS-AS1, SPECC1, MIR130A, DDX6, CD274, HBQ1,
JADE2, IL6ST, TNFRSF10B, CEP120, C2CD4A, MBD2, EIF2B4, STYK1, SNAPC5, PIGC, HIBCH, BNC2, PF4V1, NMT2, TPST1, FOXA3, LOC100287042, PRDM1, SNX10, OSGEPL1, GGACT, LOC283104, MRPL19, MRPL44, PELI2,
CDKN2B, KYNU, PKN2, FGD6, UBOX5, RBM34, QRICH1, LURAP1L, RRP1, BANK1, CBLN2, TIMCC, BLOC1S2, RNF39, STARD7, KCNF1, KRI1, ZSCAN12, RND1, ABCA15P, WRNIP1, ANAPC7, GEMIN4, UBR7, GPHA2,
AQR, MRPS2, HSPA4L, PODNL1, NUP205, VPS37D, C6orf147, ZBTB33, ACOT13, TSSK6, MIF4GD, YKT6, SPATS2L, ACBD6, IWS1, LOC440356, NSMCE1, RPL36A-HNRNPH2, MGAT4C, FAM204A, SLC16A9, LOC100616668, HNRNPK, LOC100505549, GALNT14,
PIGU, POLR2H, BORCS5, ALKBH2, IFI35, TMED8, STIP1, DRG2, NFS1, OSBPL6, SH3BGRL3, KDELR1, AGAP2-AS1, EPRS1, HSBP1L1, NFKBIA, ALOXE3, POFUT1, TAFA2, CALB2, HIC1, LYRM9, DPH7, ZNF148, RNF135,
NCSTN, KCNJ6, TLR10, F10, POU2F1, ZNF425, RIDA, C15orf40, PHAX, GYS1, PRPF18, NUDT17, CYB561D1, IGF1, MALL, LOC286002, LOC728723, UBE3A, ZC3H13, SUGT1P3, BRD7, API5, PSD3, TMEM18, AXIN1,
SCG2, DEF6, CDK20, PTPRK, ARSK, JAK2, MAPK1IP1L, SAXO5, LOC100652846, SRGAP1, DDX60L, MAST1, NIPBL, B3GLCT, FAM227B, NCOA3, LAMA2, FASN, RASGRP1, SNHG11, CASP3, CEP57L1, ACP2, GBA1, ZNF341,
TP53I11, INKA2, RORA, GSTZ1, SLC48A1, REX1BD, DDX52, CNNM3, PPP6C, UBFD1, CCDC59, OCRL, C5orf15, EML5, CAPG, LMBR1L, SNAR-G2, ACTA2, LOC401588, CHD9, TCTN3, STEAP1B, CILK1, ATP5ME, TWSG1,
DEF8, ERICH6, SETBP1, SMIM12, C1RL, NTRK2, PLPP3, ATP5MJ, RPP14, STAG1, ANKRD46, TIMP2, MRPS31, KIF27, PFKFB2, C1orf115, GNPDA2, MS4A15, TIPRL, SDC1, AFDN-DT, CLDN1, TEX26, PRKCG, SRSF4,
GPRC5B, IFT46, TXNRD1, MNMIP1, GUK1, PTPRU, AAAS, INTS14, ATP6V1G2, CATSPERD, WDR5B, ZNF385A, FIBP, UFL1, MECR, TNS1, MTRES1, CCDC15, TOMM7, ZNF593, PRDX5, CHD1L, SLC25A48, POMK, LINC02875,
GRAMD1C, NBL1, MND1, ATAD2B, ALKBH3, KRR1, EXPH5, SRRM3, BCAS4, TFAP4, SPRYD4, SNHG7, EEF1E1-BLOC1S5, ARL15, TMEM51-AS1, CFAP251, TBC1D14, SPATA6L, NEDD4, INTS3, CARS2, LOC100130890, ANXA2P2, BIRC3, METTL25,
FTO, ZNF814, EIF2D, TRAPPC11, MELTF-AS1, GATA6, ZNF433, EXOG, PIN1, YME1L1, ESM1, PRECSIT, TICAM2, CAB39L, RETREG2, GUCY1B1, ATP6V0E2, IGBP1, BMPER, COA1, LRRTM3, NABP2, RPS10, RBBP6, ZNF611,
UQCRC1, DNAH11, DNMT3A, ADPRM, NCOR1, NRTN, RARS1, NDUFB7, PCNX1, SARAF, SCAP, DYNLT2, FAM161B, MGC2752, NRIP2, PDS5B, CLOCK, THUMPD1, MB21D2, TMX1, NOM1, NCOA4, CUX1, ADAM17, CLNS1A,
MRPL58, SULF2, TOR4A, LOC728084, ZNF841, PLXNB3, LOC100288198, CMTR2, MIR155HG, PCDH15, LRRC15, GPATCH2, SF3A3, POLR2J3, ZNF266, LOC100289561, MRPL39, ZNF251, ANGPT2, LOC100507373, BLM, FBXO9, POLR2C, RNF216P1, TK1,
MORN4, CRACR2A, CSTF3, LOC158572, MTDH, CATSPER4, RNF220, BIRC2, PDZD9, COL21A1, PNPLA4, TEN1, DSTYK, TSFM, COMMD8, PCDHB5, CRBN, TRAF6, CACNA1C, SLC14A2, FITM2, SREK1IP1, NOP14-AS1, PTPRE, SFI1,
NIPA1, PTGS2, GTSE1-DT, ITFG1, LOC149837, MAP3K20, PSMG2, MON1B, PMF1, KLF7, CBR4, AMFR, NOL7, ARF4, TMED3, KCTD18, HTR1E, BOLA3-DT, COL6A2, UBR3, LOC100630923, NUCB1, PDE4A, ASB6, GRPR,
H4C4, RPS17, PDCL3, TBC1D19, GPR160, ZNF783, INPP5B, SH3RF1, BACH2, PPP4R3B, LYRM2, ERAL1, NFKBIL1, PPP1CA, CASS4, IRAK2, DYNLL1, DTWD2, LOC728743, NPPC, MTMR6, SRSF9, DNAAF9, FAM171A2, ANXA7,
VPS36, ELOVL7, SGCE, TMOD4, NANP, RWDD4, STMP1, STX16, TBX1, DMAP1, PINK1, NOSIP, HSD3B7, RAPGEF6, ANKRD52, RNASE8, SLC2A11, NAPB, WLS, LOC100130950, CTPS1, KITLG, CDC73, RRS1, POLM,
PIPOX, ADSL, MED12L, CCDC175, PCDHGA12, GDE1, CCZ1B, GLTP, ZNF140, P4HTM, ZNF280C, LOC100506874, DENND4B, SLC25A18, FOXN2, VPS8, SRGAP3, INSYN2B, MIR3687, NR4A3, CCDC6, EXT2, MIR22, FAM225B, MALAT1,
ANKRD2, HYCC2, FAM66B, GLIPR1L2, LOC284294, MIR31HG, CAMLG, P3H2, EIF3G, ADAM32, MZT2B, UBE3B, PPIL6, LOC100293516, STBD1, CFAP69, ACAT1, WDR41, MAPK7, CETN4P, TMEM11, SCAMP1, POPDC1, HEATR5A, ECE2,
PYGO2, MORF4L2, LOC148413, LOC100132273, PTP4A2, SLC35A1, DNPH1, LOC389634, FLJ40852, NIBAN2, DUSP11, FBXO34, SPEF2, COL12A1, APOL4, LRRC36, SLC6A15, CEBPA, BNIP1, MNAT1, VPS72, RALGAPA1, CCPG1, GRIA4, COIL,
MYCBP, EMC9, TTC5, TYSND1, MCM3AP-AS1, TRAPPC6B, C1S, COQ10A, RNLS, NR2C1, EID2B, LRATD2, PRDX3, CEP20, FLJ45983, STARD3, ALKBH5, CCND1, TPH2, KHDC4, GDF5, XYLB, INPP5F, KRTCAP2, TPGS2,
LOC150776, ECHDC2, TOX4, CCDC83, RWDD3, DCP1B, SPOCK1, LOC100128164, GNB1L, IRF1, TMEM128, MIR4683, ANKRD31, FBXO47, PBLD, PIGO, SLC25A51, GON7, NDUFS4, ZDHHC5, GOT2, LRRC8C, MMP10, DTD1, SLC27A2,
FIBIN, ZKSCAN8, KAT5, DIP2B, VSIR, RPS20, CYRIB, AARS2, ULBP1, THUMPD3, S1PR3, TUBB2A, HSDL2, PRR16, TMED1, MEST, MZT2A, SLC35B1, LRR1, ZNF398, FBXO4, MTMR9, NKIRAS1, RAB18, TPPP3,
TMEM107, ZNF337, HSPA2, SLC19A2, LOC730102, OSBPL7, GHITM, KCTD10, MLLT11, HERC3, TMEM120A, SCO1, SAAL1, SPIN2A, IRAK4, KRIT1, KIF20B, SNORA17A, CD80, TRMT6, MYH10, PGAP4, NEK5, TIAM1, LOC100132352,
POLR3B, MAP4K5, SH3GLB1, GAPVD1, DDX46, MISO1, MIEN1, NTS, PCGEM1, EOMES, EMP2, LRRC71, CES3, MIPEP, PTGER1, POMT2, SULT1C2, CFAP90, ABCC10, MAT2B, H2BC15, TRIM59, RP9P, ARL4A, ERMP1,
AMIGO3, ATP6V1D, CHCHD5, LOC285375, BBS10, PPAT, CHLSN, FAM131C, PCDHB7, MBTPS2, FAM171B, BTC, AP4E1, ANK3, COQ10B, TLCD1, RTL10, LINC00240, GSTA4, EHD1, DRC2, HECW2, CADM1, ERBB3, PTPRM,
TMTC2, IL6R, SMIM29, TMEM65, PRTFDC1, ABCA2, SRRT, ZNF746, DTWD1, HOMER3, CYREN, AAMP, PRAME, RSBN1L, NCKAP1, DUSP12, DPP8, MIR197, EHD2, H1-1, LOC100288428, SNAI1, TCTN1, ZNF268, LOC645513,
NSMCE4A, SLC16A14, UBL7, MGC72080, H1-5, NDUFB11, ADAM28, OVCA2, RAB11FIP2, LOC100506746, HNRNPUL1, SMCO4, DENND6B, SLC26A6, ARMC1, ALCAM, RPS15, RSPH3, LOC644246, RNF152, SIKE1, ZNF589, CGB2, NUDT22, HPD,
RAF1, PRSS30P, LPIN3, RIT1, DDX47, GOLM1, ZBBX, MIR1247, NDST3, LMNB1, LIN9, LOC113230, ANO3, ABCD4, RHOT2, ZC3H7B, CCNYL1, HLCS, GRM1, HIF1AN, LRRC47, LOC100268168, LMBRD1, LOC641467, PIR,
ZNF691, MATK, PARPBP, AANAT, CLUHP3, HGF, KAT2B, NDC1, ATN1, GALNT4, ARHGAP20, CREB3L4, ZNRF2, TBX21, TOM1, RUBCN, SUGCT, FBXO7, MDP1, PDS5A, CDC37L1, GAMT, MDC1, SOCS2, ADAMTS1,
CAMK2D, RSPO2, HSD17B6, SRF, CARD8-AS1, SNRNP40, LRRC59, METTL2B, MICAL1, PAIP2, INO80D, UBA6-DT, C8orf34, MREG, CELF1, ITPK1, GJC3, SAE1, NELFA, ANKS6, MCTS2, GAB1, TMBIM4, GMPS, ASAH1,
CD38, EEF1AKMT2, CDK17, SPRED2, ZNF883, FAM43A, ZNF770, TLL2, SLAIN2, CENPA, NDST4, TFPI, LOC100506343, LENG1, RGMB, FLT3LG, TMEM51, NLRX1, MCFD2, GTPBP8, EPDR1, HAUS6, PCSK5, FAM124A, C1QL4,
LOC100507250, IRF9, ZMYM6, PRIM1, CGRRF1, EOGT, TMEM184A, ARV1, TIGD4, TRAM1, ABCB7, STX16-NPEPL1, WDFY3-AS2, PLA2G3, RPS10-NUDT3, EEA1, PPP1R3C, IQGAP2, RGS2, SMTNL2, SMIM13, ZNF649, EPB41L2, NRF1, APOBEC3F,
ZNF555, CDKN2B-AS1, TSLIG3C, FUCA1, DPYSL3, MED25, DET1, GPSM2, CORO1B, TMBIM1, PKN3, BCRP2, PXDC1, PPA2, ALDH7A1, ZRANB2, UNC79, RANBP9, NAE1, ULK2, FADS1, SLC25A22, HDDC3, IER3IP1, FAM133B,
TSPAN6, RAD51D, STEAP1, FANCA, COMMD6, LOC648691, DCTN1, PCCB, UBE2E1, ZNF219, IBA57, SLC25A38, DAPK3, BCAR3, DLG3, CCDC69, CREG2, TEN1-CDK3, COL6A4P1, DRC1, LOC100131067, CFAP126, TRPT1, TPD52L1, LOC439949,
F2R, TAF1C, REL, CD82, ASF1A, MOB1B, MUS81, NDUFAF3, HMGN3, TOMM34, CCDC88A, ZNF767P, TRHDE, LOC728066, CPNE4, ERMARD, SEPTIN2, MDM2, FNTB, TMEM106C, LOC100506474, DNM1, ALG5, LOC100507064, ARK2N,
LOC285954, DOP1A, RGS9, MIR22HG, PMF1-BGLAP, DNLZ, IER2, PPIF, N4BP2, ACCS, PMPCB, ZNF282, ANO6, CAGE1, CCDC163, CALCRL, LAMB2, KIZ, ODAD3, FNDC1, SSR3, FCHO2, NBN, DDOST, RHBDD2,
RERG, TMX4, MEAF6, HEXIM2, ULK3, NOC3L, RIMS1, SLC22A17, CTR9, ROMO1, PCDHB13, FASTKD5, PIH1D2, CHGB, NBEA, EP300, SLC7A11, SYT1, LINC02716, PARP14, MAU2, SHMT2, PRPS1, PKP4, SLC19A1,
SLC44A3, MRPL48, PPT1, CASP7, MRPL38, NOXA1, UBE2Z, RBMXL2, PCDHAC1, PLPP6, FAM221A, SMPDL3B, CPSF1, UBE2Q2P1, CLGN, HSPH1, SCN3A, EXTL3, GPD1, ZC3H7A, VCF1, UBE2L6, N4BP1, RNF7, ZNF354B,
RPL38, LOC100379224, TRIM61, COL8A2, ZC3H12D, MOB3B, MED17, FAM8A1, BICRA, RAB11A, ABLIM3, PSMC3IP, LOC286190, PRKCQ, WSCD2, NMUR1, STAM2, ZC3H10, ACTRT3, CFAP161, RFESD, ZNF197, DPEP3, ABCA17P, PDRG1,
RAD21-AS1, DNAJC11, HACL1, NIP7, ARHGDIA, ACTL8

Set: CTCF choroid plexus epithelial cell hg19
